# neurodevelopmental disorder with thin corpus callosum, hypotonia, and absent language

Organism: Xenopus tropicalis
Source: Alliance of Genome Resources disease annotations
Evidence codes: IEA electronic annotation

An autosomal recessive intellectual developmental disorder characterized by microcephaly, thinning of the corpus callosum, intellectual disability, hypotonia, and spasticity that has material basis in homozygous or compound heterozygous mutation in the EEF1D gene on chromosome 8q24.

Associated genes (1):
- eef1d (eukaryotic translation elongation factor 1 delta (guanine nucleotide exchange protein)): implicated via orthology, IEA based on EEF1D (Hsa)

Identifier: DOID:0070819
Synonyms: NEDTCHAL
Parent terms: is a autosomal recessive intellectual developmental disorder; is a Muscle Hypotonia; is a language disorder
